decreased protein localization to nucleus, with protein mislocalized to cytoplasm during mitosis
Schizosaccharomyces pombe, PomBase single-locus phenotype annotations

A cell phenotype observed in the vegetative growth phase of the life cycle in which the localization of a protein to the nucleus is decreased, and some of the protein is present in the cytoplasm instead, during mitosis.

Identifier: FYPO:0006191
Synonyms: decreased protein localisation to nucleus, with protein mislocalised to cytoplasm during mitosis; decreased protein localization in nucleus, with protein mislocalized to cytoplasm during mitosis; decreased protein localization to nucleus, with protein mislocalized to cytoplasm, during mitosis during vegetative growth; decreased protein localization to nucleus, with protein mislocalized to cytoplasm, during mitotic nuclear division; reduced protein localization to nucleus, with protein mislocalized to cytoplasm during mitosis
Parent terms: is a decreased protein localization to nucleus, with protein mislocalized to cytoplasm; is a decreased protein localization to nucleus during mitosis

Genes whose perturbation gives this phenotype (1):
- alp7 (kinetochore-associated protein Alp7): alp7-RARA (amino_acid_mutation, Not assayed or wild type, microscopy) PMID:19696784; alp7delta61-116 (partial_amino_acid_deletion, Not assayed or wild type, microscopy) PMID:24790093; alp7-5A-a (amino_acid_mutation, Not assayed or wild type, microscopy) PMID:24790093
